GO term: biological_process (part 2 of 2)
Species: Mus musculus
Database: Gene Ontology annotations
Description: A biological process is the execution of a genetically-encoded biological module or program. It consists of all the steps required to achieve the specific biological objective of the module. A biological process is accomplished by a particular set of molecular functions carried out by specific gene products (or macromolecular complexes), often in a highly regulated manner and in a particular temporal sequence.
Identifier: GO:0008150
Synonyms: biological process; physiological process
Child terms with annotated genes: immune system process (2331); cellular process (18971); viral process (173); reproductive process (1788); multicellular organismal process (7690); developmental process (6128); growth (557); locomotion (361); homeostatic process (1759); pigmentation (112); biological process involved in interspecies interaction between organisms (1713); rhythmic process (253); response to stimulus (9629); localization (4510); biological process involved in intraspecies interaction between organisms (77); biological regulation (13725); detoxification (156)
Aspect: biological process
Further genes annotated only to more specific terms: 20486
Evidence codes: IEA electronic annotation; ND no data

Genes annotated directly: involved in, ND, continued:
Gm10643, Gm10646, Gm10660, Gm10677, Gm10680, Gm10685, Gm10687, Gm1070, Gm10701, Gm10706, Gm10710, Gm10732, Gm10745, Gm10775, Gm10778, Gm10785, Gm10789, Gm10790, Gm10814, Gm10822, Gm10823, Gm10825, Gm10830, Gm10848, Gm10851,
Gm10855, Gm10860, Gm10862, Gm10865, Gm10874, Gm1096, Gm10985, Gm1110, Gm11100, Gm11131, Gm11166, Gm11184, Gm11186, Gm11190, Gm11192, Gm11195, Gm11201, Gm11205, Gm11209, Gm11210, Gm11211, Gm11216, Gm11217, Gm11228, Gm11232,
Gm11234, Gm11250, Gm11264, Gm11266, Gm11267, Gm11269, Gm11274, Gm11280, Gm11300, Gm11309, Gm11314, Gm11335, Gm11337, Gm11339, Gm11342, Gm11351, Gm11364, Gm11365, Gm11368, Gm11376, Gm11377, Gm11378, Gm11379, Gm11381, Gm11399,
Gm11412, Gm11413, Gm11415, Gm11417, Gm11418, Gm11419, Gm11426, Gm11431, Gm11437, Gm11454, Gm11455, Gm11464, Gm11465, Gm11466, Gm11467, Gm11468, Gm11479, Gm11482, Gm11493, Gm11494, Gm11496, Gm11497, Gm11505, Gm11508, Gm11513,
Gm11515, Gm11520, Gm11521, Gm11525, Gm11527, Gm11528, Gm11529, Gm11532, Gm11535, Gm11536, Gm11537, Gm11538, Gm11548, Gm11551, Gm11571, Gm11579, Gm11583, Gm11586, Gm11587, Gm11588, Gm11592, Gm11611, Gm11614, Gm11615, Gm11626,
Gm11630, Gm11636, Gm11640, Gm11646, Gm11655, Gm11657, Gm11659, Gm11665, Gm11670, Gm11672, Gm11674, Gm11680, Gm11681, Gm11682, Gm11683, Gm11684, Gm11685, Gm11690, Gm11691, Gm11695, Gm11697, Gm11706, Gm11707, Gm11712, Gm11713,
Gm11715, Gm11716, Gm11722, Gm11723, Gm11724, Gm11725, Gm11729, Gm11731, Gm11734, Gm11738, Gm11739, Gm11747, Gm11749, Gm11750, Gm11751, Gm11752, Gm11753, Gm11754, Gm11755, Gm11762, Gm11766, Gm11767, Gm11770, Gm11773, Gm11775,
Gm11782, Gm11788, Gm11791, Gm11795, Gm11802, Gm11815, Gm11817, Gm11820, Gm11823, Gm11831, Gm11832, Gm11837, Gm11840, Gm11842, Gm11844, Gm11846, Gm11851, Gm11861, Gm11872, Gm11884, Gm11899, Gm11915, Gm11917, Gm11924, Gm11939,
Gm11940, Gm11944, Gm11948, Gm11958, Gm11959, Gm11963, Gm11967, Gm11981, Gm11986, Gm11992, Gm11998, Gm12000, Gm12018, Gm12022, Gm12023, Gm12027, Gm12031, Gm12037, Gm12050, Gm12051, Gm12052, Gm12055, Gm12056, Gm12061, Gm12063,
Gm12064, Gm12065, Gm12066, Gm12068, Gm12069, Gm12081, Gm12088, Gm12089, Gm12092, Gm12107, Gm12108, Gm12111, Gm12114, Gm12116, Gm12119, Gm12120, Gm12121, Gm12126, Gm12127, Gm12128, Gm12130, Gm12132, Gm12144, Gm12145, Gm12146,
Gm12147, Gm12148, Gm12150, Gm12153, Gm12154, Gm12158, Gm12159, Gm12160, Gm12167, Gm12195, Gm12199, Gm12200, Gm12204, Gm12205, Gm12207, Gm12212, Gm12214, Gm12223, Gm12227, Gm12236, Gm12238, Gm12239, Gm12243, Gm12246, Gm12249,
Gm12253, Gm12256, Gm12257, Gm12259, Gm12264, Gm12265, Gm12272, Gm12273, Gm12278, Gm12279, Gm12280, Gm12289, Gm12290, Gm12292, Gm12298, Gm12301, Gm12305, Gm12315, Gm12316, Gm12319, Gm12320, Gm12324, Gm12325, Gm12333, Gm12336,
Gm12339, Gm12343, Gm12347, Gm12348, Gm12349, Gm12352, Gm12364, Gm12371, Gm12374, Gm12381, Gm12395, Gm12405, Gm12406, Gm12409, Gm12410, Gm12414, Gm12415, Gm12426, Gm12434, Gm12436, Gm12440, Gm12462, Gm12472, Gm12473, Gm12474,
Gm12478, Gm12480, Gm12484, Gm12493, Gm12496, Gm12498, Gm12505, Gm12506, Gm12510, Gm12511, Gm12519, Gm12522, Gm12523, Gm12524, Gm12525, Gm12530, Gm12532, Gm12534, Gm12536, Gm12542, Gm12576, Gm12580, Gm12589, Gm12590, Gm12594,
Gm12596, Gm12600, Gm12610, Gm12629, Gm12631, Gm12637, Gm12648, Gm12649, Gm12660, Gm12668, Gm12670, Gm12678, Gm12679, Gm12681, Gm12682, Gm12688, Gm12690, Gm12694, Gm12695, Gm12701, Gm12702, Gm12705, Gm12709, Gm12711, Gm12714,
Gm12729, Gm12730, Gm12735, Gm12737, Gm12744, Gm12746, Gm12753, Gm12756, Gm12762, Gm12763, Gm12764, Gm12766, Gm12781, Gm12786, Gm12790, Gm12796, Gm12798, Gm12801, Gm12802, Gm12823, Gm12827, Gm12828, Gm12840, Gm12841, Gm12853,
Gm12860, Gm12862, Gm12863, Gm12865, Gm12866, Gm12867, Gm12868, Gm12869, Gm12886, Gm12887, Gm12888, Gm12907, Gm12909, Gm12910, Gm12911, Gm12914, Gm12916, Gm12923, Gm12927, Gm12930, Gm12932, Gm12946, Gm12949, Gm12951, Gm12953,
Gm12958, Gm12968, Gm12970, Gm12971, Gm12972, Gm12973, Gm12974, Gm12979, Gm12981, Gm12984, Gm12996, Gm12999, Gm13001, Gm13003, Gm13008, Gm13010, Gm13016, Gm13017, Gm13021, Gm13025, Gm13026, Gm13027, Gm13028, Gm13029, Gm13030,
Gm13031, Gm13032, Gm13049, Gm13052, Gm13053, Gm13054, Gm13055, Gm13056, Gm13062, Gm13063, Gm13066, Gm13067, Gm13070, Gm13073, Gm13074, Gm13091, Gm13093, Gm13096, Gm13115, Gm13133, Gm13173, Gm13174, Gm13175, Gm13180, Gm13184,
Gm13185, Gm13189, Gm13191, Gm13199, Gm13200, Gm13203, Gm13205, Gm13206, Gm13209, Gm13211, Gm1322, Gm13236, Gm13256, Gm13257, Gm13262, Gm13264, Gm13270, Gm13291, Gm13293, Gm13299, Gm1330, Gm13322, Gm13324, Gm13327, Gm13330,
Gm13335, Gm13344, Gm13346, Gm13348, Gm13362, Gm13371, Gm13373, Gm13375, Gm13376, Gm13380, Gm13383, Gm13388, Gm13389, Gm13393, Gm13402, Gm13404, Gm13405, Gm13411, Gm13412, Gm13417, Gm13425, Gm13427, Gm13441, Gm13442, Gm13446,
Gm13449, Gm13465, Gm13467, Gm13470, Gm13479, Gm13480, Gm13481, Gm13485, Gm13490, Gm13496, Gm13497, Gm13523, Gm13524, Gm13528, Gm13530, Gm13536, Gm13544, Gm13553, Gm13554, Gm13556, Gm13558, Gm13561, Gm13564, Gm13565, Gm13569,
Gm13572, Gm13575, Gm13580, Gm13582, Gm13584, Gm13589, Gm13594, Gm13595, Gm13596, Gm13598, Gm13599, Gm136, Gm13601, Gm13605, Gm13609, Gm13610, Gm13613, Gm13617, Gm13618, Gm13619, Gm13620, Gm13632, Gm13647, Gm13648, Gm13656,
Gm13658, Gm13660, Gm13661, Gm13667, Gm13686, Gm13703, Gm13707, Gm13708, Gm13709, Gm13715, Gm13716, Gm13746, Gm13748, Gm13749, Gm13752, Gm13780, Gm13781, Gm13782, Gm13790, Gm13793, Gm13794, Gm13799, Gm13802, Gm13807, Gm13814,
Gm13816, Gm13817, Gm13822, Gm13833, Gm13837, Gm13838, Gm13839, Gm13840, Gm13849, Gm13850, Gm13853, Gm13855, Gm13856, Gm13860, Gm13861, Gm13869, Gm13889, Gm13905, Gm13912, Gm13920, Gm13923, Gm13936, Gm13938, Gm13943, Gm13954,
Gm13962, Gm13963, Gm13964, Gm13966, Gm13974, Gm13976, Gm13982, Gm13985, Gm13986, Gm13990, Gm13994, Gm13999, Gm14002, Gm14003, Gm14009, Gm14010, Gm14011, Gm14014, Gm14015, Gm14019, Gm14023, Gm14024, Gm14029, Gm14040, Gm14041,
Gm14051, Gm14055, Gm14061, Gm14062, Gm14064, Gm14089, Gm14091, Gm14092, Gm14093, Gm14095, Gm14100, Gm14102, Gm14104, Gm14110, Gm14114, Gm14120, Gm14135, Gm14144, Gm14145, Gm14146, Gm14154, Gm14155, Gm14161, Gm14164, Gm14167,
Gm14168, Gm14169, Gm14170, Gm14174, Gm14180, Gm14190, Gm14198, Gm14199, Gm14205, Gm14206, Gm14207, Gm14209, Gm14210, Gm14211, Gm14218, Gm14222, Gm14223, Gm14224, Gm14225, Gm14228, Gm14232, Gm14235, Gm14236, Gm14241, Gm14242,
Gm14243, Gm14244, Gm14246, Gm14249, Gm14250, Gm14252, Gm14254, Gm14255, Gm14257, Gm14258, Gm14260, Gm14262, Gm14264, Gm14271, Gm14272, Gm14273, Gm14275, Gm14280, Gm14285, Gm14286, Gm14288, Gm14291, Gm14302, Gm14317, Gm14319,
Gm14320, Gm14329, Gm14330, Gm14339, Gm14340, Gm14341, Gm14342, Gm14344, Gm14372, Gm14376, Gm14377, Gm14379, Gm14397, Gm14424, Gm14437, Gm14453, Gm14487, Gm14493, Gm14505, Gm14507, Gm14508, Gm14540, Gm14546, Gm14547, Gm14549,
Gm14553, Gm14565, Gm14573, Gm14582, Gm14616, Gm14618, Gm14634, Gm14637, Gm14640, Gm14641, Gm14642, Gm14661, Gm14662, Gm14664, Gm14684, Gm14696, Gm14697, Gm14703, Gm14707, Gm14715, Gm14718, Gm14742, Gm14743, Gm14744, Gm14764,
Gm14773, Gm14798, Gm14808, Gm14809, Gm14812, Gm14827, Gm14858, Gm14902, Gm14929, Gm14936, Gm14950, Gm14951, Gm14965, Gm14968, Gm14978, Gm15008, Gm15046, Gm15050, Gm15063, Gm15080, Gm15082, Gm15083, Gm15091, Gm15092, Gm15093,
Gm15097, Gm15099, Gm15107, Gm15114, Gm15122, Gm15123, Gm15124, Gm15127, Gm15128, Gm15138, Gm15156, Gm15178, Gm15199, Gm15200, Gm15202, Gm15208, Gm15218, Gm15221, Gm15222, Gm15226, Gm15228, Gm15230, Gm15232, Gm15234, Gm15239,
Gm15241, Gm15243, Gm15245, Gm15247x, Gm15261, Gm15271, Gm15287, Gm15288, Gm15295, Gm15298, Gm15322, Gm15323, Gm15325, Gm15334, Gm15336, Gm15337, Gm15339, Gm15340, Gm15343, Gm15345, Gm15346, Gm15347, Gm15348, Gm15354, Gm15356,
Gm15384, Gm15389, Gm15391, Gm15392, Gm15395, Gm15396, Gm15397, Gm15402, Gm15404, Gm15407, Gm15408, Gm15409, Gm15410, Gm15412, Gm15413, Gm15414, Gm15418, Gm15419, Gm15420, Gm15423, Gm15445, Gm15457, Gm15458, Gm15461, Gm15462,
Gm15469, Gm15471, Gm15472, Gm15473, Gm15475, Gm15478, Gm15479, Gm15485, Gm15486, Gm15489, Gm15491, Gm15492, Gm15498, Gm15499, Gm15503, Gm15509, Gm15511, Gm15512, Gm15513, Gm15517, Gm15518, Gm15520, Gm15521, Gm15522, Gm15523,
Gm15524, Gm1553, Gm15537, Gm15540, Gm15541, Gm15543, Gm15551, Gm15555, Gm15556, Gm15557, Gm15558, Gm15559, Gm15561, Gm15562, Gm15563, Gm15567, Gm15569, Gm15577, Gm15579, Gm15581, Gm15582, Gm15584, Gm15589, Gm15591, Gm15592,
Gm15594, Gm15597, Gm15600, Gm15601, Gm15611, Gm15612, Gm15614, Gm15619, Gm15622, Gm15627, Gm15628, Gm15629, Gm15631, Gm15632, Gm15634, Gm15637, Gm15640, Gm15641, Gm15642, Gm15643, Gm15647, Gm15650, Gm15655, Gm15656, Gm15658,
Gm15668, Gm15669, Gm15671, Gm15675, Gm15677, Gm15679, Gm15680, Gm15684, Gm15687, Gm15688, Gm15689, Gm15690, Gm15691, Gm15699, Gm15700, Gm15701, Gm15704, Gm15706, Gm15713, Gm15716, Gm15718, Gm15721, Gm15722, Gm15723, Gm15726,
Gm15729, Gm15731, Gm15734, Gm15736, Gm15742, Gm15749, Gm15751, Gm15755, Gm15756, Gm15759, Gm15762, Gm15764, Gm15774, Gm15775, Gm15777, Gm15792, Gm15809, Gm15810, Gm15813, Gm15816, Gm15818, Gm15819, Gm15825, Gm15829, Gm15831,
Gm15835, Gm15841, Gm15845, Gm15849, Gm15851, Gm15856, Gm15857, Gm15859, Gm15862, Gm15864, Gm15867, Gm15868, Gm15870, Gm15872, Gm15875, Gm15880, Gm15882, Gm15883, Gm15884, Gm15890, Gm15891, Gm15893, Gm15894, Gm15895, Gm15898,
Gm15904, Gm15906, Gm15907, Gm15908, Gm15910, Gm15911, Gm15912, Gm15917, Gm15918, Gm15929, Gm15932, Gm15934, Gm15938, Gm15939, Gm15940, Gm15941, Gm15942, Gm15945, Gm15947, Gm15948, Gm15949, Gm15956, Gm15961, Gm15963, Gm15965,
Gm15969, Gm15972, Gm15976, Gm15978, Gm15979, Gm15985, Gm15987, Gm15990, Gm15996, Gm15997, Gm15998, Gm15999, Gm1600, Gm16000, Gm16004, Gm16006, Gm16013, Gm16014, Gm16015, Gm16019, Gm16023, Gm16024, Gm16028, Gm16031, Gm16033,
Gm16034, Gm16035, Gm16036, Gm16041, Gm16043, Gm16045, Gm16048, Gm16049, Gm16052, Gm16054, Gm16055, Gm16058, Gm16059, Gm16062, Gm16063, Gm16064, Gm16068, Gm16069, Gm16075, Gm16076, Gm16079, Gm16081, Gm16083, Gm16084, Gm16085,
Gm16086, Gm16087, Gm16090, Gm16092, Gm16093, Gm16094, Gm16095, Gm16096, Gm16098, Gm16104, Gm16105, Gm16110, Gm16116, Gm16117, Gm16118, Gm16121, Gm16122, Gm16124, Gm16126, Gm16130, Gm16131, Gm16132, Gm16135, Gm16137, Gm16141,
Gm16142, Gm16143, Gm16144, Gm16145, Gm16146, Gm16151, Gm16155, Gm16156, Gm16160, Gm16161, Gm16169, Gm16170, Gm16172, Gm16174, Gm16175, Gm16178, Gm16180, Gm16183, Gm16185, Gm16188, Gm16189, Gm16192, Gm16193, Gm16195, Gm16206,
Gm16208, Gm16211, Gm16213, Gm16214, Gm16217, Gm16220, Gm16222, Gm16224, Gm16225, Gm16227, Gm16229, Gm16230, Gm16231, Gm16233, Gm16234, Gm16237, Gm16239, Gm16240, Gm16243, Gm16246, Gm16248, Gm16249, Gm16251, Gm16253, Gm16262,
Gm16263, Gm16267, Gm16268, Gm1627, Gm16271, Gm16272, Gm16275, Gm16277, Gm16279, Gm16280, Gm16282, Gm16287, Gm16291, Gm16294, Gm16295, Gm16299, Gm16302, Gm16306, Gm16308, Gm16310, Gm16311, Gm16312, Gm16315, Gm16316, Gm16321,
Gm16323, Gm16333, Gm16336, Gm16337, Gm16339, Gm16341, Gm16343, Gm16344, Gm16346, Gm16350, Gm16364, Gm16367, Gm16440, Gm1647, Gm16508, Gm1653, Gm16536, Gm16537, Gm16538, Gm16540, Gm16548, Gm16549, Gm16552, Gm16553, Gm16554,
Gm16555, Gm16559, Gm16564, Gm16565, Gm16567, Gm16568, Gm16576, Gm16577, Gm16578, Gm16579, Gm1667, Gm1715, Gm1720, Gm17745, Gm1979, Gm1992, Gm2018, Gm2044, Gm2061, Gm2093, Gm2109, Gm2155, Gm2174, Gm2244, Gm2245,
Gm2309, Gm2366, Gm2396, Gm2516, Gm2560, Gm2670, Gm2800, Gm2848, Gm2861, Gm2885, Gm2888, Gm2974, Gm3047, Gm30735, Gm3099, Gm3127, Gm3149, Gm3159, Gm3164, Gm3230, Gm3235, Gm3269, Gm3279, Gm3287, Gm3289,
Gm3294, Gm3331, Gm3336, Gm3363, Gm3364, Gm3371, Gm3402, Gm3409, Gm3411, Gm3415, Gm3424, Gm3453, Gm3455, Gm3476, Gm3486, Gm3510, Gm3512, Gm3513, Gm3543, Gm3573, Gm3594, Gm3629, Gm3642, Gm3676, Gm3685,
Gm3693, Gm3696, Gm3772, Gm382, Gm3830, Gm3858, Gm3896, Gm3970, Gm4013, Gm4128, Gm4129, Gm4131, Gm4166, Gm4181, Gm4208, Gm4211, Gm4224, Gm42321, Gm4258, Gm4262, Gm4265, Gm4278, Gm4279, Gm4285, Gm4319,
Gm4409, Gm44113, Gm4419, Gm4425, Gm4473, Gm4489, Gm4524, Gm4532, Gm454, Gm4553, Gm4577, Gm4598, Gm4610, Gm4640, Gm4651, Gm4657, Gm4665, Gm4710, Gm4719, Gm4755, Gm4779, Gm4793, Gm4814, Gm4827, Gm4861,
Gm4871, Gm4872, Gm4884, Gm5091, Gm5092, Gm5095, Gm5099, Gm5106, Gm5111, Gm5113, Gm5114, Gm5118, Gm5144, Gm5148, Gm525, Gm527, Gm5432, Gm5458, Gm550, Gm5524, Gm5533, Gm5544, Gm5546, Gm5565, Gm5591,
Gm5592, Gm5602, Gm5608, Gm5617, Gm5622, Gm567, Gm568, Gm57858, Gm5795, Gm5796, Gm5797, Gm5800, Gm5862, Gm5878, Gm5890, Gm5901, Gm5916, Gm5938, Gm5941, Gm6116, Gm6117, Gm6135, Gm614, Gm6150, Gm6209,
Gm6213, Gm6217, Gm6225, Gm6249, Gm6270, Gm6277, Gm6297, Gm6309, Gm6329, Gm6370, Gm6410, Gm6416, Gm6507, Gm6556, Gm6559, Gm6566, Gm6567, Gm6569, Gm6598, Gm6602, Gm6619, Gm6634, Gm6760, Gm6878, Gm6936,
Gm6938, Gm6961, Gm6999, Gm7056, Gm7073, Gm7097, Gm7247, Gm7347, Gm7358, Gm7361, Gm7437, Gm7457, Gm7467, Gm7538, Gm7544, Gm7550, Gm7580, Gm7592, Gm7598, Gm7609, Gm7616, Gm7628, Gm7694, Gm7995, Gm8013,
Gm8024, Gm805, Gm8066, Gm807, Gm8094, Gm8113, Gm8122, Gm8127, Gm815, Gm8159, Gm816, Gm8179, Gm8220, Gm8229, Gm8246, Gm8247, Gm8257, Gm826, Gm8267, Gm8297, Gm831, Gm833, Gm8369, Gm839, Gm8603,
Gm8633, Gm867, Gm8797, Gm8947, Gm9, Gm9054, Gm9195, Gm94, Gm9484, Gm9530, Gm9602, Gm973, Gm9754, Gm9758, Gm9801, Gm9888, Gm9889, Gm9895, Gm9898, Gm9916, Gm9918, Gm9926, Gm9932, Gm9968, Gm9991,
Gml, Gml2, Golga1, Golim4, Golm2, Gpalpp1, Gpank1, Gpatch1, Gpatch11, Gpatch2l, Gpatch8, Gpr146, Gpr153, Gpr162, Gpr180, Gpr82, Gramd2b, Grep1, Grifin, Grin1os, Grip1os2, Gsdmc4, Gse1, Gsg1, Gsg1l2,
Gssos1, Gstcd, Gtf3c4, Gtpbp10, Gtpbp6, Gtpbp8, Gtsf1l, Gtsf2, Gucd1, Gvin1, H2-T22, H2-T27, Haghl, Harbi1, Hcfc1r1, Heatr6, Hectd2os, Hemk1, Hhipl1, Hhipl2, Hhla1, Hirip3, Hmgb4os, Hmgxb3, Hnf1aos2,
Hnrnpul2, Hopxos, Hoxaas2, Hoxc12, Hpcal1, Hpcal4, Hrct1, Hsdl1, Hsdl2, Hspa12a, Hspa12b, Hspb9, I0C0044D17Rik, I730028E13Rik, I830077J02Rik, Iah1, Ict1os, Ier5l, Iffo2, Ifitm10, Ifrd2, Ift88os, Igfl3, Igflr1, Ighv1-62-1,
Igip, Igkj2, Igkj3, Igkj4, Iglc3, Igsf23, Igsf6, Inafm1, Insyn2b, Ints15, Iqank1, Iqcc, Iqcf5, Iqcf6, Iqch, Iqcj, Iqck, Iqcm, Iqcn, Irgq, Ism2, Isoc1, Itfg1, Itih5, Itpr3os,
Itprid1, Itpripl1, Itpripl2, Izumo2, Izumo3, Izumo4, Jakmip2, Jakmip3, Jpt1, Jrkl, K230015D01Rik, Kank4os, Kansl1l, Kbtbd11, Kbtbd12, Kbtbd3, Kbtbd4, Kbtbd8os, Kcnab3os, Kcnmb4os1, Kctd14, Kctd15, Kctd18, Kctd19, Kctd3,
Kctd4, Kctd9, Kdm6bos, Kif16bos, Kir3dl1, Kir3dl2, Kirrel3os, Kis2, Klhdc4, Klhdc7b, Klhdc8a, Klhdc9, Klhl11, Klhl23, Klhl26, Klhl28, Klhl29, Klhl30, Klhl32, Klhl33, Klhl34, Klhl35, Klhl38, Klhl4, Klhl5,
Klk9, Klrb1a, Klrg2, Kncn, Kplce, Kprp, Krabd3, Krabd5, Krcc1, Krt222, Krt24, Krt26, Krt28, Krtap1-3, Krtap1-4, Krtap1-5, Krtap10-10, Krtap10-21, Krtap10-22, Krtap10-23, Krtap10-24, Krtap10-25, Krtap10-26, Krtap10-27, Krtap10-28,
Krtap10-29, Krtap10-30, Krtap10-31, Krtap10-4, Krtap11-1, Krtap12-1, Krtap12-20, Krtap12-21, Krtap12-22, Krtap12-23, Krtap13-1, Krtap13-20, Krtap13-21, Krtap13-22, Krtap13-23, Krtap15-1, Krtap16-1, Krtap16-3, Krtap17-1, Krtap19-1, Krtap19-2, Krtap19-3, Krtap19-4, Krtap19-5, Krtap19-9b,
Krtap2-20, Krtap20-1, Krtap20-2, Krtap20-20, Krtap20-21, Krtap20-22, Krtap20-23, Krtap20-24, Krtap22-2, Krtap24-1, Krtap26-1, Krtap27-1, Krtap28-10, Krtap28-13, Krtap29-1, Krtap3-1, Krtap3-2, Krtap3-3, Krtap31-1, Krtap31-2, Krtap31-3, Krtap4-1, Krtap4-2, Krtap4-20, Krtap4-21,
Krtap4-22, Krtap4-23, Krtap4-24, Krtap4-25, Krtap4-26, Krtap4-27, Krtap4-7, Krtap4-8, Krtap4-9, Krtap5-1, Krtap5-2, Krtap5-20, Krtap5-21, Krtap5-3, Krtap5-4, Krtap6-3, Krtap6-5, Krtap7-1, Krtap8-1, Krtap9-1, Krtap9-20, Krtap9-21, Krtap9-22, Krtap9-3, Krtap9-5,
Krtcap3, Lactbl1, Larp4b, Lbhd2, Lce1b, Lce1c, Lce1e, Lce1h, Lce1i, Lce1j, Lce1k, Lce1m, Lce3a, Lce3c, Lce3d, Lce3e, Lce3f, Lce6a, Lcn10, Lcn11, Lcn12, Lcn3, Lcn4, Lcn6, Lcn9,
Ldlrad1, Ldlrad2, Lekr1, Lemd1, Lenep, Leng1, Leng8, Lgalsl, Lgalsl2, Lhfpl1, Lhfpl6, Lhfpl7, Limd2, Lin52, Lingo3, Lipo4, Litchi, Lkaaear1, Lncucc1, LOC102640985, Lpcat2b, Lppos, Lratd2, Lrit1, Lrit2,
Lrp2bp, Lrrc14b, Lrrc20, Lrrc23, Lrrc25, Lrrc31, Lrrc34, Lrrc36, Lrrc37, Lrrc37a, Lrrc3b, Lrrc41, Lrrc42, Lrrc43, Lrrc45, Lrrc47, Lrrc51, Lrrc56, Lrrc57, Lrrc7, Lrrc71, Lrrc72, Lrrc73, Lrrc74a, Lrrc74b,
Lrrc75a, Lrrc75aos1, Lrrc75b, Lrrc8dos, Lrrc9, Lrriq1, Lrriq3, Lrrn4cl, Lrtm3, Lsm14b, Lsmem1, Lsmem2, Luzp2, Luzp4, Ly6g6f, Lypd4, Lypd9, Lyrm1, Lyrm2, Lyrm7os, Lyrm9, Lyset, Lysmd1, Lysmd2, Lysmd4,
Maats1os, Mab21l3, Mab21l4, Macrod2os1, Magix, Mamdc4, Manbal, Maneal, Mansc1, Mansc4, Map2k3os, Map3k7cl, Mapk1ip1, Mapk1ip1l, Marchf10, Marchf11, Marchf9, Matcap1, Matcap2, Mbd3l2, Mbd6, Mblac2, Mcemp1, Mcrip2, Mdfic2,
Mdrl, Megf6, Mettl24, Mettl25, Mettl25b, Mettl26, Mettl5os, Mex3a, Mfap3, Mfap3l, Mfsd11, Mfsd6l, Micos10, Miip, Mims1, Minar2, Mipepos, Mipol1, Mir181a-1hg, Mir1a-1hg, Misfa, Misp3, Mix23, Mkrn2os, Morc4,
Morn1, Morn2, Morn3, Morn5, Mplkipl1, Mpped1, Mpped2, Mrfap1, Mro, Mroh1, Mroh3, Mroh4, Mroh5, Mroh6, Mroh7, Mroh8, Mroh9, Ms4a20, Ms4a4a, Ms4a4c, Ms4a4d, Ms4a5, Msantd2, Msantd3, Msantd4,
Msantd5, Msantd5f1, Msantd5f2, Msantd5f3, Msantd5f4, Msantd5f6, Msantd5f8, Msantd5f9, Msantd5l, Msmb, Mss51, Mtag2, Mtcl3, Mtnap1, Muc15, Muc3a, Muc6, Mucl1, Mucl2, Mup10, Mup11, Mup13, Mup14, Mup15, Mup17,
Mup18, Mup2, Mup21, Mup5, Mup6, Mup7, Mup8, Mxra7, Mxra8os, Myadml2, Myadml2os, Mycbpap, Myh15, Myl10, Myo15b, Myocos, Mzt2, n-TSaga9, n-TStga1, N4bp2l1, N4bp3, Nap1l5, Narf, Nat14, Ncbp2as2,
Nckap5los, Nemp2, Neudnr, Nfilz, Nhlrc2, Niban3, Nicn1, Nicol1, Nipsnap3a, Nipsnap3b, Nkapd1, Nkpd1, Nlrp4b, Nlrp4c, Nlrp4e, Nme9, Nol4, Nol4l, Nol7, Nomo1, Notumos, Nphs1os, Nr5a1os, Nrg3os, Nrip3,
Nrm, Nt5el, Ntpcr, Ntrn4it1, Nudcd1, Nudt22, Nudt8, Nutm1, Nutm2, Nxpe2, Nxpe3, Nxpe4, Nxpe5, Nxph4, Oacyl, Oaf, Obp1a, Obp1b, Obp2b, Odf4, Ofcc1, Ogfrl1, Omt2a, Omt2b, Oog2,
Oog3, Oog4, Or2d2b, Otogl, Otulinl, Oxld1, Pabir2, Pabpc4l, Pabpc5, Pacrgl, Pard3bos2, Pard3bos3, Particl, Parvaos, Pasd1, Pate12, Pate13, Pate2, Pate5, Pate9, Pbdc1, Pcdhga8, Pcdhgb6, Pced1a, Pced1b,
Pcnx1, Pcnx2, Pcnx3, Pcnx4, Pcp4l1, Pdcd2l, Pdgfrl, Pdrg1, Pdzd9, Pdzk1ip1, Pdzph1, Pebp4, Pex39, Pgap6, Pgcka1, Phf11b, Phf11c, Phf11d, Phf2os1, Phf7, Phgr1, Phldb3, Phtf1, Phtf2, Phxr1,
Phxr2, Phxr4, Phyhipl, Phykpl, Pianp, Pierce2, Pinlyp, Pip5k1bos, Pitpnm2os1, Pla2g10os, Plac8l1, Plac9, Platr26, Platr7, Platr8, Plcxd2, Pld5, Plekha6, Plekhd1, Plekhd1os, Plekhg6, Plekhh1, Plekhh3, Plekhs1, Plxna4os1,
Plxna4os2, Pmepa1os, Pnisr, Pnma2, Pnma3, Pnma8a, Pnma8b, Pno1, Pnpla1os, Poc5, Pogk, Polr1c, Polr1has, Potefam1, Potefam3a, Potefam3c, Potefam3d, Potefam3e, Pou2af2, Pou2af3, Ppifos, Ppp1r18, Ppp1r18os, Ppp1r21, Ppp2r2cos,
Pradc1, Praf2, Prame62, Pramel1, Pramel11, Pramel12, Pramel13, Pramel13os, Pramel14, Pramel15, Pramel16, Pramel17, Pramel18, Pramel19, Pramel20, Pramel21, Pramel22, Pramel23, Pramel24, Pramel25, Pramel26, Pramel27, Pramel28, Pramel29, Pramel30,
Pramel31, Pramel32, Pramel33, Pramel34, Pramel35, Pramel38, Pramel3a, Pramel3d, Pramel3e, Pramel40, Pramel41, Pramel42, Pramel43, Pramel44, Pramel45, Pramel46, Pramel47, Pramel48, Pramel5, Pramel51, Pramel53, Pramel6, Pramex1, Prb1a, Prb1b,
Prb1c, Prdm16os, Prickle3, Prkag2os1, Prkag2os2, Prmt2ip, Prob1, Proca1, Prorsd1, Proser1, Proser2, Proser3, Prp2, Prpf38b, Prr12, Prr13, Prr14, Prr14l, Prr15, Prr15l, Prr18, Prr19, Prr22, Prr23a1, Prr23a2,
Prr23a3, Prr23a4, Prr27, Prr29, Prr3, Prr30, Prr32, Prr35, Prr36, Prr9, Prrg1, Prrg2, Prrg3, Prrg4, Prrt3, Prrt4, Psmg4, Psors1c2, Ptchd1as, Ptchd4, Ptf1aos, Ptprtos, Ptrhd1, Ptx4, Pwwp3b,
Pwwp4c, Pwwp4d, Pxdc1, Pxmp4, Qser1, Qtgal, Qtman, R3hcc1, R3hcc1l, R3hdm1, R3hdm2, R3hdm4, R3hdml, Rab11fip4os1, Rad51ap2, Ralyl, Ramacl, Rap1gapos, Rapgef3os1, Rapgef3os2, Rapgef4os1, Rapgef4os2, Rapgef4os3, Rasl10a, Rassf7,
Raxos1, Rbakdn, Rbbp8nl, Rbm33, Rbm34, Rbm43, Rbm45, Rbm48, Rcbtb2, Rccd1, Rd3l, Rdm1, Rec114, Recql5os1, Redic1, Redrum, Rergl, Rex1bd, Rfesd, Rgsl1, Rhox1, Rhox2b, Rhox2c, Rhox2d, Rhox2f,
Rhox2g, Rhox2h, Rhox3c, Rhox3f, Rhox3g, Rhox3h, Rhox4b, Rhox4c, Rhox4d, Rhox4e, Rhox4f, Rhox4g, Rhox6, Rhox7a, Rhox7b, Rhox9, Ribc1, Ribc2, Riiad1, Ripor3, Rmdn1, Rmdn2, Rmp24, Rmst, Rn4.5s,
Rn7sk, Rnase11, Rnf170, Rnf32, Rnu11, Rnu5g, Rpap3, Rplp1rt, Rprl2, Rprl3, Rprml, Rps19bp1, Rptoros, Rsbn1, Rsbn1l, Rsf1os1, Rsph10b, Rsph14, Rsph3a, Rsph3b, Rspo4os, Rsrc2, Rsrp1, Rtl3, Rtl5,
Rtl6, Rtl8c, Rtl9, Rundc3b, Runx2os1, Runx2os2, Runx2os3, Rusc2, Rusf1, Rwdd2a, Rwdd2b, Rwdd4a, S100a5, S100a7l2, S100pbp, S100z, Samd3, Sanbr, Sap30bpos, Sapcd1, Saxo1os, Saxo4, Saxo5, Saysd1, Sbp,
Sbpl, Sbsn, Sbspon, Scarletltr, Scarna10, Scarna13, Scarna17, Scarna2, Scarna3a, Scarna3b, Scarna6, Scarna8, Scarna9, Scart1, Scgb1b10, Scgb1b12, Scgb1b19, Scgb1b2, Scgb1b20, Scgb1b24, Scgb1b27, Scgb1b3, Scgb1b30, Scgb1c1, Scgb2b11,
Scgb2b12, Scgb2b18, Scgb2b19, Scgb2b2, Scgb2b20, Scgb2b21, Scgb2b24, Scgb2b26, Scgb2b27, Scgb2b3, Scgb2b7, Scgb3a2, Scpep1os, Sdr39u1, Sec14l3, Sec14l5, Sel1l3, Serf1, Sergef, Sertad4, Sertm1, Setbp1, Sfta2, Sh2d5, Sh2d7,
Sh3bgr, Sh3bgrl, Sh3bgrl2, Sh3tc1, Shisal1, Shisal2a, Shisal2b, Siglecl1, Sike1, Simc1, Sir2l1, Siral2, Skida1, Slain1os, Slc13a2os, Slc23a3, Slc23a4, Slc25a53, Slc35f1, Slc35f2, Slc35f4, Slc35g2, Slc35g3, Slc36a3os, Slc38a12,
Slc39a9, Slc4a1ap, Slc61a1, Slc68a1, Slc68a2, Slc9d1, Slfnl1, Slmapos2, Slx4ip, Slx9, Smbd1, Smc2os, Smco1, Smco2, Smco3, Smco4, Smgc, Smim1, Smim10l1, Smim10l2a, Smim11, Smim12, Smim13, Smim15, Smim17,
Smim18, Smim19, Smim23, Smim24, Smim26, Smim29, Smim3, Smim30, Smim33, Smim35, Smim41, Smim45, Smim5, Smim7, Smim8, Smim9, Smlr1, Snapc2, Sned1, Snhg14, Snhg18, Snhg7, Snhg9, Snn, Snora15,
Snora17, Snora20, Snora21, Snora23, Snora24, Snora26, Snora28, Snora2b, Snora3, Snora30, Snora31, Snora33, Snora34, Snora35, Snora36b, Snora41, Snora43, Snora44, Snora47, Snora52, Snora5c, Snora61, Snora62, Snora64, Snora65,
Snora68, Snora69, Snora70, Snora73a, Snora73b, Snora74a, Snora75, Snora78, Snora7a, Snora81, Snord100, Snord104, Snord107, Snord11, Snord110, Snord111, Snord118, Snord12, Snord13, Snord14a, Snord15a, Snord15b, Snord16a, Snord17, Snord19,
Snord1a, Snord1b, Snord1c, Snord2, Snord21, Snord22, Snord23, Snord35b, Snord37, Snord38a, Snord42a, Snord42b, Snord43, Snord45b, Snord45c, Snord47, Snord49a, Snord49b, Snord4a, Snord52, Snord53, Snord55, Snord57, Snord58b, Snord61,
Snord64, Snord65, Snord66, Snord67, Snord68, Snord69, Snord7, Snord70, Snord71, Snord72, Snord73a, Snord73b, Snord8, Snord83b, Snord85, Snord87, Snord88a, Snord88c, Snord89, Snord90, Snord91a, Snord92, Snord93, Snord95, Snord96a,
Snord98, Snord99, Snrnp25, Snrnp27, Snrnp48, Sntn, Snx21, Snx22, Snx24, Snx29, Sorbs2os, Sowaha, Sowahb, Sowahc, Sowahd, Sox19, Sox5it, Sox5os1, Sox5os2, Sox5os4, Sox5os5, Sox6os, Spaca7b, Spaca9, Spag6,
Spag7, Spata1, Spata17, Spata21, Spata24, Spata2l, Spata3, Spata31, Spata31d1a, Spata31d1b, Spata31d1c, Spata31d1d, Spata31d1e, Spata31e2, Spata31e3, Spata31e4, Spata31e5, Spata31f1b, Spata31f1e, Spata31f3, Spata31g1, Spata31h1, Spata45, Spata6l, Spata9,
Spatc1, Spats1, Spats2, Spats2l, Speer1e, Speer1h, Speer1i, Speer1m, Speer2, Speer3, Speer4a1, Speer4a2, Speer4b, Speer4c1, Speer4c2, Speer4d, Speer4e1, Speer4e2, Speer4f1, Speer4f2, Spem2, Spg21, Spink14, Spint4, Spmap1,
Spmap2l, Spmip1, Spmip11, Spmip3, Spmip4, Spmip5, Spmip8, Spmip9, Sprr5, Spryd4, Spryd7, Srek1, Srek1ip1, Sros1, Srrm3, Srrm3os, Srsf11, Srst, Ssc4d, Ssmem1, Sspnos, Sspo, Ssr4, Stamos, Stard6,
Stk35os1, Stpg2, Stpg3, Strn4, Stum, Sugp2, Surf2, Susd1, Susd3, Svs6, Syce1l, Syndig1l, Syngr4, Synrg, Szrd1, Taco1os, Taf1d, Tasor, Tasor2, Tatdn2, Tbc1d19, Tbc1d31, Tbrg3, Tbx3os2, Tcaim,
Tcstv1a, Tcstv2a, Tcstv3, Tcstv5a, Tcstv7a, Teddm1a, Teddm1b, Teddm2, Teddm3, Tektip1, Tektl1, Tepsin, Tescl, Tex13a, Tex13b, Tex13c1, Tex13c3, Tex13d, Tex16, Tex2, Tex21, Tex22, Tex26, Tex28, Tex29,
Tex30, Tex35, Tex36, Tex44, Tex46, Tex47, Tex48, Tex50, Tex52, Tex53, Tex54, Tex55, Tex56, Tex9, Tgds, Thap12, Thap2, Them6, Them7, Thnsl1, Thyn1, Tigd2, Tigd3, Tigd4, Tigd5,
Timcc, Timd7-ps, Timmdc1, Tlcd5, Tlnrd1, Tm2d2, Tm4sf19, Tm4sf4, Tma16, Tmbim7, Tmcc3, Tmcc3os, Tmco2, Tmco4, Tmco5a, Tmco5b, Tmco6, Tmed8, Tmem106c, Tmem114, Tmem121, Tmem125, Tmem128, Tmem130, Tmem132b,
Tmem132c, Tmem134, Tmem139, Tmem140, Tmem144, Tmem145, Tmem151a, Tmem151b, Tmem154, Tmem156, Tmem158, Tmem160, Tmem164, Tmem169, Tmem171, Tmem174, Tmem177, Tmem178b, Tmem179, Tmem179b, Tmem185a, Tmem185b, Tmem19, Tmem191, Tmem192,
Tmem196, Tmem200a, Tmem200b, Tmem200c, Tmem202, Tmem205, Tmem207, Tmem209, Tmem210, Tmem212, Tmem213, Tmem214, Tmem217, Tmem218, Tmem219, Tmem220, Tmem221, Tmem222, Tmem229a, Tmem232, Tmem233, Tmem234, Tmem235, Tmem236, Tmem238,
Tmem238l, Tmem239, Tmem240, Tmem243, Tmem247, Tmem248, Tmem252, Tmem253, Tmem254, Tmem255b, Tmem256, Tmem26, Tmem260, Tmem263, Tmem267, Tmem268, Tmem270, Tmem273, Tmem274, Tmem275, Tmem278, Tmem35b, Tmem40, Tmem41a, Tmem42,
Tmem44, Tmem45a, Tmem45a2, Tmem45b, Tmem51, Tmem52, Tmem52b, Tmem53, Tmem54, Tmem60, Tmem61, Tmem62, Tmem68, Tmem69, Tmem71, Tmem72, Tmem74b, Tmem74bos, Tmem81, Tmem82, Tmem89, Tmem92, Tmppe, Tnk2os, Tomm6os,
Tor4a, Tpbpb, Tpd52l2, Tpgs2, Tprg1, Trabd, Traj52, Trank1, Trav13-2, Trav13-4-dv7, Trav13-5, Trav13d-1, Trav13n-4, Trav14-1, Trav14-2, Trav14-3, Trav14d-3-dv8, Trav14n-3, Trav19, Trav4-2, Trav4-4-dv10, Trav7-1, Trav7-4, Trav7-5, Trav7-6,
Trav7d-4, Trav7n-4, Trav9-1, Trav9-4, Trav9d-1, Trav9n-4, Trim80, Troap, Trp53i11, Trp53tg5, Trp73os, Trpc5os, Trpd52l3, Tsbp1, Tsen15, Tsnaxip1, Tspan2os, Tspyl3, Tspyl4, Tssc4, Tstd1, Tstd2, Tstd3, Ttc1, Ttc13,
Ttc14, Ttc16, Ttc22, Ttc23l, Ttc24, Ttc27, Ttc32, Ttc33, Ttc34, Ttc38, Ttc39a, Ttc41, Ttc6, Ttc9b, Ttc9c, Ttf2, Tti2, Ttpal, Tusc1, Tvp23bos, Txlnb, Txndc16, U2surp, U90926, Ubac1,
Ubald1, Ubald2, Ube2uos, Ube4bos2, Ube4bos3, Ubfd1, Ubl3, Ubr7, Ubtd1, Ubtd2, Umad1, Unc93a, Unc93a2, Unkl, Upk3bl, Uqcc4, Uqcc5, Urgcp, Ushbp1, Usp46os1, Usp46os2, Usp54, Vaultrc5, Vcf1, Vcf2,
Vmac, Vmn1r1, Vmn1r101, Vmn1r103, Vmn1r104, Vmn1r112, Vmn1r113, Vmn1r114, Vmn1r115, Vmn1r116, Vmn1r117, Vmn1r118, Vmn1r119, Vmn1r12, Vmn1r120, Vmn1r121, Vmn1r122, Vmn1r123, Vmn1r124, Vmn1r125, Vmn1r126, Vmn1r127, Vmn1r128, Vmn1r129, Vmn1r142,
Vmn1r149, Vmn1r151, Vmn1r152, Vmn1r157, Vmn1r158, Vmn1r159, Vmn1r160, Vmn1r167, Vmn1r168, Vmn1r169, Vmn1r170, Vmn1r171, Vmn1r172, Vmn1r173, Vmn1r174, Vmn1r175, Vmn1r176, Vmn1r177, Vmn1r178, Vmn1r179, Vmn1r180, Vmn1r183, Vmn1r184, Vmn1r194, Vmn1r20,
Vmn1r204, Vmn1r209, Vmn1r221, Vmn1r223, Vmn1r224, Vmn1r238, Vmn1r257, Vmn1r31, Vmn1r39, Vmn1r55, Vmn1r56, Vmn1r57, Vmn1r58, Vmn1r59, Vmn1r60, Vmn1r62, Vmn1r63, Vmn1r64, Vmn1r65, Vmn1r68, Vmn1r69, Vmn1r71, Vmn1r72, Vmn1r77, Vmn1r79,
Vmn1r85, Vmn1r88, Vmn1r90, Vmn1r91, Vmn1r94, Vmo1, Vps13b, Vps9d1, Vsig10, Vsig10l, Vsig2, Vsig8, Vstm2b, Vwa3a, Vwa3b, Vwa5a, Vwa5b1, Vwa5b2, Vwa8, Vwde, Wbp1, Wdr17, Wdr20, Wdr25, Wdr27,
Wdr31, Wdr49, Wdr53, Wdr64, Wdr86, Wdr88, Wdr95, Wdsub1, Wfdc8, Wsb2, Wscd1, Wscd2, Xkrx, Xpnpep2, Ydjc, Yipf2, Yipf3, Yjefn3, Ypel1, Ypel2, Ypel5, Zbtb11os1, Zbtb44, Zbtb8a, Zc2hc1a,
Zc2hc1b, Zc2hc1c, Zc3h6, Zc3hav1l, Zcchc10, Zcchc14, Zcchc2, Zcchc7, Zcwpw2, Zfand3, Zfand4, Zfc3h1, Zfhx2os, Zfp1001, Zfp1008, Zfp120, Zfp142, Zfp286os, Zfp3, Zfp33b, Zfp414, Zfp428, Zfp474, Zfp511, Zfp512,
Zfp532, Zfp575, Zfp593os, Zfp652os, Zfp687, Zfp688, Zfp696, Zfp781a, Zfp804b, Zfp831, Zfp839, Zfp993, Zfpl1, Zfr2, Zftraf1, Zfyve21, Zmat5, Zmiz1os1, Zmym1, Zmynd12, Zmynd19, Zng1, Znrd2, Zswim1, Zswim3
